Organism: Homo sapiens
Source: Rat Genome Database disease ontology annotations
Evidence codes: IAGP association of genotype and phenotype

Genes annotated directly (1):
- SOX9 (SRY-box transcription factor 9): IAGP from ClinVar; IAGP from OMIM

Disease: 46,XY sex reversal 10
A 46 XY sex reversal characterized by an XY karyotype, phenotypically female genitalia and failure to develop secondary sexual characteristics at puberty including menstruation that has material basis in heterozygous deletion of a region upstream of the SOX9 gene on chromosome 17q24.
Identifier: DOID:0111775
Synonyms: chromosome 17q24 deletion syndrome; SRXY10
Parent terms: is a autosomal dominant disease; is a chromosomal deletion syndrome; is a 46,XY complete gonadal dysgenesis
